Egr2 (early growth response 2) (part 1 of 4)
Mus musculus, UniBind robust binding sites

Method: ChIP-seq peaks with a well-placed motif match, within 1000 bases of a transcription start site; from most of the collection's experiments

Genes with a site, most supported first (10950):
Diaph1, Asxl1, 2500004C02Rik, AI597479, Tgfbrap1, Cnot9, Usp37, D2hgdh, Smg7, Shcbp1l, Mtrf1l, Hmg20b, Nopchap1, Pus10, Pex13, Rnf145, Mir7671, Rapgef6, Mir132, Mir212, Cltc, Frmd6, ENSMUSG00000113900, Sp4, Il3ra,
Osgep, Apex1, Abcc4, Pabpc1, Klf10, Atp6v1c1, Sun2, Gm16576, Mief1, Ttc38, Gm15729, Crebrf, Washc1, Egr1, Commd10, ENSMUSG00000117588, Tnfaip8, Prdx5, Cep55, ENSMUSG00000069554, Csf2ra, Arl5b, Nsun6, Setx, Ptpn1,
Them4, Ensa, Tet2, Gm42567, Ppp3ca, Bcl10, Mdn1, Inip, Leprot, Faf1, Kmt2c, Smim14, Gm43552, ENSMUSG00000107195, Atp8a1, Gm5108, Pomp, Sdhaf3, Gm26774, Gcc1, Abtb1, Gm15612, Thumpd3, Gm43868, ENSMUSG00000042087,
Aebp2, Zfp607b, Gm12758, ENSMUSG00000086526, Spty2d1, Gm32031, Zfp710, Lcmt1, Fus, Tusc3, Cenpu, ENSMUSG00000080058, Ilf3, Eepd1, Cenatac, Usp28, Fem1b, Stag1, Twf2, Cmtm6, ENSMUSG00000097797, Hibch, Lrrfip1, Stk25, Gm28536,
Insig2, Gm37174, Pfkfb2, Gm29427, Elk4, Elf3, Vamp4, Igsf8, A130010J15Rik, Rmnd1, Dcph1, Fbxo30, ENSMUSG00000097007, ENSMUSG00000019865, Vta1, Map3k5, Ahi1, Mical1, Micu1, Zwint, Pofut2, Gm10941, Icosl, Atp5f1d, Matk,
Dram1, Arl1, Gm4925, Cdk17, Cdk4, Ppp3r1, Aftph, Med7, Trappc2b, Vdac1, 9530068E07Rik, Med9, Med9os, Top3a, Smcr8, Snord49b, Snord49a, 2410006H16Rik, Mnt, Inpp5k, Zfp207, Kat7, Gm11520, Zfp652, Zfp652os,
Fbxo47, Gm11630, Pgap3, Gpatch8, Cep95, Ddx5, Baiap2, Gm11767, P4hb, Qtgal, Ttc32, Iah1, Strn3, Fntb, Actn1, 1700064M15Rik, Ncapg2, D430020J02Rik, Pfkp, Yae1d1, Eci2, Ninj1, Pdlim7, Mtx3, Nln,
Sgtb, Zswim6, Ccno, Selenok, Prxl2a, Ddhd1, Mir5131, Prmt5, Ngdn, Dcaf11, ENSMUSG00000053588, Ift88, Dleu2, ENSMUSG00000102151, Lrch1, Akap11, Cln5, Rap2a, Ptger4, 9130401M01Rik, Nol12, Maff, Cyb5r3, Gm49463, Pim3,
Trap1, Ccdc50, Senp5, ENSMUSG00000022639, Runx1, Pigp, Ttc3, Dynlt1b, Map3k4, 4732491K20Rik, Srrm2, Spsb3, Nubp2, Slc37a1, ENSMUSG00000118295, Ddx11, Lbh, Lclat1, Usp14, Mapre2, ENSMUSG00000086287, Prelid2, Impa2, Pcx, Rbm4b,
Trmt112, Slc3a2, Sfxn3, Stn1, Add3, Nmt2, Yme1l1, Mastl, Vav2, Slc25a25, Cdk9, Mir2861, Mir3960, Mettl5, ENSMUSG00000085735, Pdk1, Dnajc10, Prr5l, Dnajc17, Zfyve19, Spint1, Haus2, Lrrc57, Dtwd1, Fam227b,
Tmem87b, Slc4a11, Rrbp1, Ergic3, 6430550D23Rik, Tox2, Dbndd2, Slc35h1, Ogfr, Tnik, Skil, Foxo1, Spart, Ccnl1, Gm37305, Arhgef2, Ube2q1, 4632404H12Rik, Acp6, Clcc1, Cdc14a, Gar1, Lmo4, Rabggtb, ENSMUSG00000065463,
Gm43400, Fbxl4, ENSMUSG00000085654, Snx30, Tmem53, Armh1, AU040320, Ncdn, Maco1, Phf13, Kcnab2, Nphp4, Faap20, Gm29254, 5031425E22Rik, Rheb, Eif2b4, Snx17, Gm43809, Tbc1d14, D5Ertd579e, Slc30a9, ENSMUSG00000089809, Gtpbp6, Pop5,
Srsf9, Sh2b3, Fam216a, Gpn3, Ap5z1, Trrap, Slc37a3, Mrps33, Zyx, Cbx3, Kdm3a, Zxdc, Bhlhe40, 0610040F04Rik, Hnrnpf, Ccdc9, Zc3h4, Mypop, Sertad1, Akt2, Catsperg1, Zfp719, Ube3a, Klf13, Man2a2,
Tlnrd1, Prcp, Rexo5, Eri2, Rbbp6, ENSMUSG00000108452, Stx4a, Rgs10, Inpp5f, Bnip3, Gm7461, Gm6410, Gsr, Atp6v1b2, Slc18a1, Crtc1, Myo9b, Haus8, Mmaa, ENSMUSG00000097174, Prkaca, Junb, Gse1, Sc5d, Edc3,
Tbc1d2b, Xrn1, ENSMUSG00000097777, Cep70, Gm38327, Nme6, ENSMUSG00000070282, Stt3b, Dynlt3, Slc25a14, Morf4l2, Acsl4, Ncoa2, Ube2w, Inpp4a, ENSMUSG00000102231, Nab1, Stk17b, Kctd18, Abi2, Dock10, Dis3l2, Zcchc2, Gm7160, Actr3,
Dars1, Dstyk, Atp2b4, Arpc5, Rgl1, Abl2, Pou2f1, Gm26665, Tagln2, Dusp23, Sccpdh, Dusp10, 1700056E22Rik, Atf3, Shprh, Txlnb, Gm20655, Ifngr1, Zbtb24, Snx3, Mtres1, P4ha1, Hk1, Hk1os, Pttg1ip,
Cstb, Ptbp1, E130317F20Rik, Klf16, Csnk1g2, Sf3a2, Plekhj1, Gadd45b, Pip5k1c, Nfic, Hsp90b1, Ttc41, ENSMUSG00000092686, Mdm2, Atp23, ENSMUSG00000040195, Naca, Esyt1, Gm29585, Tbc1d10a, Zmat5, Uqcr10, Ogdh, H2az2, Tns3,
ENSMUSG00000092626, Rel, Mpg, Rai1, Adora2b, Ubb, ENSMUSG00000087120, Tvp23b, Borcs6, ENSMUSG00000072809, Per1, Kctd11, Hic1, Dhrs11, 4930502E09Rik, Ppm1d, Pctp, Ube2z, Atp5mc1, Pip4k2b, Mir8102, Ppp1r1b, Rara, Cnp, Dnajc7,
Nkiras2, Retreg3, Tubg1, Psme3, Rpl27, Dcaf7, Nol11, Cog1, Tmc6, Gaa, Slc38a10, ENSMUSG00000085636, Faap100, Itsn2, Gm3625, Smc6, Gen1, Hpcal1, Sypl1, 4933406C10Rik, Ifrd1, Gm7008, Mir1938, Klhdc2, Vcpkmt,
L2hgdh, Dmac2l, Pygl, F730035M05Rik, Zbtb1, Zfp36l1, Ylpm1, Ubr7, Gon7, Gm28051, Atg2b, Gskip, Ppp2r5c, Klc1, Atp5mj, Cdca4, Itgb8, B3galnt2, Elmo1, Wrnip1, D930007J09Rik, Prpf4b, ENSMUSG00000113170, Gfod1, Zfp169,
ENSMUSG00000053181, Cenpp, Nol8, Rgs14, Naa35, Ptch1, Lysmd3, Polr3g, Mblac2, Plk2, Snx18, Nnt, ENSMUSG00000116207, Txndc16, Gpr137c, Supt16, ENSMUSG00000097533, Haus4, Eef1akmt1, 1700039M10Rik, Nup58, Trim13, Bnip3l, Mir5130, Kctd12,
Tm9sf2, Oxct1, ENSMUSG00000087221, Cplane1, Drosha, 6030458C11Rik, Zfp622, Trib1, Arc, Top1mt, Zfp7, Gm49527, Myh9, Xpnpep3, St13, Asb8, Arf3, Tuba1b, ENSMUSG00000116223, Rarg, Tarbp2, Ubald1, Alg1, Litaf, Gspt1,
Mir1945, Mapk1, Clcn2, 4632428C04Rik, Rubcn, Fyttd1, Alcam, Nfkbiz, Arl6, 4930547E14Rik, Synj1, Tagap, Paqr4, Rps2, Snora64, Snora78, ENSMUSG00000090101, Mapk8ip3, Itpr3, Pim1, Runx2, ENSMUSG00000073394, Hsp90ab1, Vegfa, Ccnd3,
Ubxn6, Tnfaip8l1, Gm25406, Ppm1b, 1110020A21Rik, Rnf138, Ccdc112, Synpo, Tcof1, Malt1, Poli, Acaa2, ENSMUSG00000088689, Gm23119, Atp9b, Zfp516, Ptgr3, Chka, ENSMUSG00000082848, Kdm2a, Lrfn4, Eif1ad, Banf1, Cfl1, Rela,
Capn1, Fkbp2, Naa40, Rtn3, Ubxn1, Minpp1, Gm54639, Fra10ac1, Aldh18a1, Gm27042, Mms19, Ubtd1, Pi4k2a, Got1, Scd2, Lzts2, Pdzd7, Casp7, Upf2, Ankrd16, Fbh1, Mir7655, Uap1l1, Npdc1, Fut7,
Notch1, Gm25541, Gm13421, Ralgds, Zer1, BC005624, Usp20, Lrsam1, Rpl12, Zbtb43, Mapkap1, Rc3h2, Mtx2, Selenoh, Ube2l6, Cstf3, Katnbl1, Dph6, Gm13972, Gpr176, Disp2, Sema6d, Rnf24, Bcl2l1, Tm9sf4,
Plagl2, Nol4l, E2f1, Src, Ywhab, Tomm34, Elmo2, Rnf114, Lsm14b, Il7, Mynn, 5031434O11Rik, Supt20, Siah2, 4930593A02Rik, Hdgf, Efna3, Adar, Gatad2b, Tdrkh, ENSMUSG00000097515, Gm42463, H2ac18, Gm20634, ENSMUSG00000105610,
Lrif1, Kcna3, ENSMUSG00000088185, Gm43435, Lef1os1, Lef1, Sdcbp, Asph, ENSMUSG00000092724, Dnaja1, Mir207, Tgfbr1, Fktn, Zkscan16, Tle1, C630043F03Rik, Rraga, Focad, Slc35d1, Usp24, Lrrc42, Ift25, Ndc1, Nfyc, Ppt1,
Pabpc4, Map7d1, Med18, Fam76a, Hmgn2, Ddost, Tmco4, Camta1, Klhl21, Gm9768, Pank4, Snhg26, Hadha, Hadhb, Selenoi, Pisd, Prr14l, Nelfa, Zbtb49, Lyar, Stim2, Rfc1, Ugdh, Cnot6l, Bmp2k,
Gm9484, Enoph1, Hnrnpdl, Lrrc8c, Gfi1, ENSMUSG00000090030, Ung, Cit, Rasal1, Gm15749, Anapc5, Ccdc92, Zfp664, Mmp17, Sh2b2, Agfg2, Get4, Eif3b, Kdm7a, Gm49041, Casp2, Hnrnpa2b1, Mad2l1, Rmnd5a, Dguok,
Smyd5, Cct7, Pradc1, Tprkb, Nat8f1, Mxd1, Shq1, Tmcc1, Rasgef1a, Erc1, Lpcat3, 4930417O13Rik, Gm44013, Etfrf1, Dnai7, ENSMUSG00000108360, Erf, Lipe, 4732471J01Rik, ENSMUSG00000084974, Numbl, Sptbn4, Blvrb, Zfp850, Zfp382,
Lgi4, Cebpa, Gm45091, Plekhf1, Shank1, Zfp473, Vrk3, Ppfia3, Mtag2, Gm45619, Ldha, Ptpn5, Zdhhc13, Gm32633, Arrdc4, Mex3b, ENSMUSG00000109383, Ddias, Emsy, Ucp2, Trim68, Wee1, Nucb2, Nsmce1, Atxn2l,
Mapk3, Zfp768, Zfp668, Uros, Bccip, Pwwp2b, Mrgpre, Map2k7, Gm49320, Ppp2cb, Dctn6, Ing2, ENSMUSG00000074357, Gm45546, Mast3, Mir7240, Slc10a7, Rbmxl1, Elmod2, Scoc, Matcap1, ENSMUSG00000110611, Slc7a6, Ddx19a, 4933408N05Rik,
Ccsap, Icam1, Icam5, Mir1900, Gm47079, Keap1, Ldlr, ENSMUSG00000097155, Rab3d, Epor, Dcps, Ddx6, Sidt2, Dixdc1, Cul5, Gm16124, Nrg4, Rcn2, Cox5a, Nptn, Map2k1, Ints14, Elovl5, Cdc50a, 4930429F24Rik,
Snhg5, Nmnat3, Dcaf1, 6430571L13Rik, Klhdc8b, Ccdc71, Gpd1l, Tgfbr2, Wdr48, Gm2449, Ano10, Otud5, 1810030O07Rik, Slc25a5, Pabir2, Cdkl5, Pcmtd1, Terf1, Gm38342, Arid5a, Tmem131, Chst10, Creg2, Nabp1, Gls,
Pgap1, Coq10b, ENSMUSG00000103030, Hspd1, Hspe1, Satb2, Stradb, Trak2, Ino80d, Ino80dos, Mettl21a, Gm28982, Ccnyl1, 2810408I11Rik, Atic, Zfp142, Bcs1l, Wdfy1, ENSMUSG00000104497, Arl4c, Asb1, Gin1, Ppip5k2, Relch, Pign,
Kdsr, Tmem185b, Mgat5, Rab3gap1, Mdm4, Gm29257, Snrpe, Ptprv, Ptpn7, Tpr, Odr4, Ivns1abp, ENSMUSG00000100954, Tsen15, Stx6, Xpr1, Tor1aip2, Tor3a, Ralgps2, ENSMUSG00000101905, Dcaf6, Uap1, Gm37748, Pea15a, Cox20,
ENSMUSG00000086350, Parp1, Pycr2, Nvl, Cnih4, Cnih3, Aida, Brox, Ppp2r5a, Hhat, ENSMUSG00000099208, Mthfd1l, Lrp11, Pcmt1, Katna1, Rps12, Enpp1, Epb41l2, Arhgap18, Rnf217, Cdk19, ENSMUSG00000038491, Ascc3, Smpdl3a, Sh3rf3,
ENSMUSG00000055958, Ddx50, Hnrnph3, Pbld2, Rtkn2, Snrpd3, Gucd1, Derl3, Pfkl, Rrp1, Arid3a, Polr2e, Stk11, 2310011J03Rik, Tcf3, Abhd17a, Gm29093, Pias4, Cactin, Mfsd12, Fzr1, Sirt6, Nfyb, Tcp11l2, Prdm4,
Gas2l3, Mir1931, Elk3, Tmtc2, Gm15663, ENSMUSG00000111968, Yeats4, Gm48772, Rap1b, Llph, Nab2, Limk2, Xbp1, Urgcp, Ube2d-ps, Ugp2, Gm12043, ENSMUSG00000085665, ENSMUSG00000085167, Asb3, Erlec1, Mat2b, Clint1, Thg1l, Sqstm1,
Mgat4b, Hnrnpab, Larp1, 2310033P09Rik, ENSMUSG00000072898, Arf1, Rasd1, 4930412M03Rik, Shmt1, Prpsap2, Vamp2, Cntrob, Trappc1, Kcnab3os, Naa38, Trp53, 4933427D14Rik, Gm57849, Mir22hg, Ywhae, Glod4, Mrm3, Tlcd1, Ift20, Tnfaip1,
Lyrm9, Utp6, Rsad1, Pdk2, Hoxb4, Snx11, Sp2, Tbkbp1, Kpnb1, ENSMUSG00000085586, ENSMUSG00000093004, Nt5c3b, Kcnh4, Rdm1, ENSMUSG00000065767, Ubtf, Slc25a39, Kansl1, Map3k3, 1810010H24Rik, Wipi1, Prkar1a, Mtnap1, Vcf1, Tnrc6c,
Gm11724, Socs3, Eif4a3, Chmp6, 0610009L18Rik, Actg1, Slc25a10, ENSMUSG00000086929, Wdcp, Pdia6, ENSMUSG00000069755, 3110053B16Rik, Kidins220, ENSMUSG00000113774, Gm29541, Eapp, ENSMUSG00000096349, Fancm, Gm47870, Lrr1, Nin, Actr10, Prkch, Zbtb25, Sptb,
Vti1b, Zfyve1, Slirp, ENSMUSG00000079036, Spata7, Atxn3, Lgmn, Syne3, Dync1h1, Gm35558, Rcor1, Gm15996, Zfyve21, Xrcc3, Inf2, Gtpbp4, E2f3, Riok1, Cage1, Smim13, Dtnbp1, Nhlrc1, ENSMUSG00000097375, Cks2, Arl10,
Grk6, Zfp367, Srd5a1, Nsun2, Ccnh, Rps23, Ap3b1, Gm9776, Wdr41, Hmgcr, Ppwd1, Cenpk, Gm15287, Gm17509, Nr1d2, Ppif, Arhgef3, Tasor, Ccdc66, Dnah1, Gm49217, Ncoa4, Ercc6, Cdkn3, Pip4p1,
Hnrnpc, Sall2, Emc9, Ska3, Mrpl57, Zdhhc20, Rcbtb2, Uchl3, Rictor, Rai14, 4930556M19Rik, Zfr, Ropn1l, Gm49208, Vps13b, Ywhaz, Ntaq1, Washc5, Nsmce2, Kcnq3, Gm27242, ENSMUSG00000116289, Zfat, Ly6e, Plec,
Ppp1r16a, Gcat, Josd1, ENSMUSG00000116125, Mrtfa, 4930483J18Rik, Aco2, Phf5a, Cenpm, Gm29019, Parvg, Ppp6r2, Chkb, ENSMUSG00000079242, Gm44502, Abcd2, Scaf11, Wnt1, Fmnl3, Cox14, Slc11a2, Gm5475, Tfcp2, Spryd3, Sp1,
Zfp597, Socs1, Marf1, Nde1, Pkp2, Dnm1l, Fgd4, Rimbp3, Hic2, Gm49573, Snap29, Pi4ka, Klhl24, Magef1, Map3k13, 1300002E11Rik, Gm31814, Gm26569, Acap2, Nrros, Plcxd2, Cldnd1, Usp16, Ifngr2, Son,
Rcan1, Scaf8, Gm21926, Arid1b, Zdhhc14, Synj2, Dynlt1a, Dynlt1f, Sft2d1, 4930506C21Rik, Gm49987, Qki, Lnpep, Zfp53, Zfp229, Rnps1, D330041H03Rik, Pgp, Hagh, Fahd1, Pigq, Bnip1, ENSMUSG00000117575, Rsph1, Zfp799,
Supt3, Nfkbie, Slc29a1, Polh, Xpo5, Zfp318, AI661453, Cimip3, Rftn1, Plin3, Safb2, Lonp1, Clpp, Khsrp, Man2a1, ENSMUSG00000073374, Tgif1, Myl12a, Gm49909, Emilin2, E330032C10Rik, Calm2, ENSMUSG00000117486, Foxn2, Zfp438,
Arhgap12, Wac, ENSMUSG00000117505, Rmc1, Lama3, Osbpl1a, Zfp24, Rprd1a, Map3k2, Wdr36, Matr3, Gm41693, Fchsd1, Lars1, Trim36, Tmed7, Eif1a, Phax, Aldh7a1, Prrc1, Grpel2, 1500015A07Rik, Nedd4l, Tubb6, Ptpn2,
Seh1l, Gm26910, Mbd2, Mex3c, Naa12, Txnl4a, Slc66a2, Nfatc1, Zfp236, Gm10524, Top6bl, Yif1a, Ccdc85b, Sipa1, Znhit2, Snx15, Men1, Sf1, ENSMUSG00000079467, Ppp1r14b, Mark2, Tmem179b, Hnrnpul2, Dtx4, 2410080I02Rik,
Glis3, Rcl1, Fas, Kif11, Exoc6, Noc3l, Bloc1s2, Slf2, Kazald1, Fbxw4, Kcnip2, Nfkb2, 4833438C02Rik, Fbxl15, Slc68a1, Gsto1, Mxi1, ENSMUSG00000067063, Shtn1, Prdx3, Echdc3, Celf2, Plxdc2, Nsmf, ENSMUSG00000092845,
Sapcd2, Ak8, Spaca9, Ddx31, Gtf3c4, Fubp3, St6galnac6, Psmd5, Cntrl, Gm25081, ENSMUSG00000108210, Golga1, Qtman, Orc4, Mbd5, Rbm43, Gpd2, ENSMUSG00000054181, Cers6, Atf2, Nfe2l2, E030042O20Rik, Agps, Cerkl, Itprid2,
Clp1, Ptprj, Dgkz, Trp53i11, Trim44, Tcp11l1, Thbs1, Gm13986, Ankrd63, Gchfr, Vps18, Ino80, Itpka, Mga, Ppip5k1, Ctdspl2, Mageb3, B2m, Sqor, Atp8b4, Sppl2a, Bcl2l11, Gm29010, Adissp, Pcna,
ENSMUSG00000087377, Cds2, Dtd1, Kiz, Xrn2, Pofut1, Mapre1, Rbm39, Rbl1, Ppp1r16b, Pigt, Prex1, Cass4, Stx16, Taf4, 4921531C22Rik, Arfgap1, Gm16685, Fabp5, Gpr160, Prkci, Hspa4l, D3Ertd751e, Sclt1, Setd7,
Exosc8, Alg5, Mbnl1, Lxn, Nmd3, Fnip2, 4930589L23Rik, Tmem131l, Fhdc1, Krtcap2, Adam15, Ltap1, Ubap2l, Crtc2, Dennd4b, ENSMUSG00000105350, S100a13, S100a1, Setdb1, Aph1a, Anp32e, Bola1, H2ac21, H2ac20, Gm15444,
ENSMUSG00000106431, ENSMUSG00000087610, Nudt17, Chd1l, Gm43075, Atp1a1, Sike1, Dennd2c, Mov10, ENSMUSG00000050179, Cyb561d1, Stxbp3, Slc72a1, Ptbp2, Larp7, Zgrf1, Neurog2, Tifa, Slc9b2, Tspan5, Fubp1, Dnajb4, Rragd, Aptx, Sigmar1,
Galt, Atp8b5, Exosc3, Nipsnap3b, Rad23b, Alad, Kdm4c, ENSMUSG00000085482, Ttc39b, Dennd4c, Mysm1, ENSMUSG00000086251, Jun, Mier1, Dnai4, Cpt2, Coa7, Foxd2, Foxd2os, Tal1, Tmem275, Rnf220, Slc6a9, Elovl1, Exo5,
Smap2, Akirin1, Oscp1, Thrap3, Zmym6, Man1c1, Zfp46, Dnajc16, Gm13645, Gm20421, Mib2, Pex1, Rbm48, Cyp51, Sri, Psmc2, Dnajc2, Kmt2e, Abhd1, Preb, Gm10463, Fosl2, Uvssa, Slbp, ENSMUSG00000106834,
Poln, Haus3, Tnip2, Sh3tc1, Grpel1, 2210406O10Rik, Wdr1, C030018K13Rik, Wdr19, N4bp2, ENSMUSG00000106978, Rbm47, Gm26725, Slain2, ENSMUSG00000052154, Igfbp7, Uso1, Septin11, Gm43173, Ccng2, Cfap299, Lin54, Nudt9, Gm43545, Lrrc8d,
Fbrsl1, Alkbh2, Kctd10, Ube3b, Dynll1, Tmem116, Erp29, Arpc3, P2rx7, Tmem120b, Rhof, Bcl7a, Kmt5a, Scarb1, Slc15a4, Gm43474, Chchd2l2, Clip2, Gm42884, Mettl27, Ywhag, Rasa4, Plod3, Znhit1, Slc12a9,
Tfr2, Trappc14, 6330418K02Rik, Fam20c, Brat1, Cyth3, Arpc1a, Arpc1b, Ubl3, Rpa3, Umad1, Gm45062, Fam3c, Atp6v1f, Irf5, Lncpint, Ssbp1, Repin1, Gm44965, Pals2, Skap2, Gm44077, Hibadh, Ggct, Nt5c3,
Vmn1r4, Gm42889, Rpia, Tmsb10, Mrpl19, Pole4, ENSMUSG00000079511, Ccdc142, Nagk, Sfxn5, Rab43, Isy1, Mcm2, Itpr1, Creld1, Vhl, Dcp1b, Gabarapl1, ENSMUSG00000097675, ENSMUSG00000105415, Pyroxd1, Tsen34, Mboat7, Isoc2b, Zfp524,
Gm44973, U2af2, Gm45133, Zfp28, Clcn4, Mir5620, Zscan18, Zbtb45, Chmp2a, Selenow, Ccdc61, Vasp, Ercc1, Klc3, Ppp1r37, Gemin7, Relb, Smg9, Irgq, Pou2f2, Gsk3a, Cic, B9d2, Cyp2s1, Gm46015,
Pld3, 2310022A10Rik, Plekhg2, Zfp36, Nfkbid, Garre1, Zfp715, Gm15545, Prmt1, Gys1, Ruvbl2, Plekha4, Sphk2, Rpl18, Nomo1, Lrrk1, Gm44686, Chaserr, Pex11a, Wdr93, Crebzf, Tmem126b, Rsf1, Thap12, ENSMUSG00000086477,
Dgat2, Xrra1, Spcs2, Ppme1, C2cd3, Rab6a, Gm44545, Fchsd2, Pgap2, Tmem41b, Far1, Ubfd1, Ears2, Nfatc2ip, Gm45141, Aldoa, Prr14, Tacc2, Glrx3, Inpp5a, Sirt3, Psmd13, Pgghg, Phrf1, Slc25a22,
Cd151, Gm10575, Ctsd, Dhcr7, Snapc2, Nek3, Plpbp, ENSMUSG00000091154, Saraf, Cfap97, Spcs3, Klhl2, Zfp964, Gatad2a, Pgpep1, Lsm4, Nr2f6, Gtpbp3, Pgls, Arhgap10, ENSMUSG00000097882, Noazfp, Mir27a, Mir24-2, Mir23a,
G430095P16Rik, Syce2, Nod2, Nup93, Got2, Cmtm3, Zfp1, Gcsh, Gan, Irf8, Piezo1, Cdk10, Spata2l, Tcf25, Zfp558, Zfp266, Fbxl12os, Gm48069, Tyk2, Rpusd4, Sir2l1, Siae, Spa17, Hspa8, Cbl,
Rps25, Trappc4, Kmt2a, ENSMUSG00000110773, Pcsk7, Rnf214, Fdxacb1, Cfap68, Psma4, AY074887, Sin3a, Arid3b, Cd276, ENSMUSG00000103486, Kif23, Smad3, Dennd4a, Parp16, Clpx, Rps27l, Lactb, Sltm, Mapk6, 4933433G15Rik, Leo1,
Phip, Tfdp2, Faim, Atp2c1, Parp3, Cish, Nckipsd, Shisa5, Clasp2, Cmtm7, Ctdspl, Gm2415, Vill, Acaa1a, Vipr1, Lyzl4, Ccr1, Ppp1r3f, Med14, Gm14634, Wdr44, Rpl10, Mpp1, Eif2s3x, Fam120c,
A230072E10Rik, Tceanc, Atp6v1h, Vcpip1, Gm39590, Lactb2, Lmbrd1, Arhgef4, Smim39, Neurl3, Kansl3, Sema4c, ENSMUSG00000087589, Actr1b, Unc50, Coa5, Rnf149, Il1r1, Tex30, Mars2, 1700066M21Rik, 4930558J18Rik, Clk1, Tmem237, ENSMUSG00000097573,
Bmpr2, Fam117b, Wdr12, Nbeal1, Plekhm3, Arpc2, Aamp, Pnkd, Gm29358, Chpf, Tmem198, Ptma, Cops7b, Gigyf2, Atg16l1, Hjurp, Ramp1, Hdac4, Gpr35, Thap4, Atg4b, St8sia4, Gm53038, Macir, Bcl2,
Ralb, Gm27184, Dbi, 3110009E18Rik, Cxcr4, Slc41a1, Btg2, Ppfia4, Cyb5r1, Ppp1r12b, Timm17a, Ddx59, 9230116N13Rik, Gm28556, Dennd1b, Gm37045, Uchl5, Ro60, Gm29170, Niban1, Lamc1, Acbd6, Tor1aip1, Soat1, Rabgap1l,
Rc3h1, Cenpl, Dars2, Kifap3, Gm32569, Tiprl, Mpc2, Rcsd1, Creg1, ENSMUSG00000102363, Tada1, Mgst3, Mpz, Sdhc, Tomm40l, Pfdn2, Nit1, Alyref2, ENSMUSG00000091993, ENSMUSG00000094668, Pex19, Kcnj10, Opn3, Chml, Tfb2m,
Cnst, H3f3a, H3f3aos, Sde2, Wdr26, Srp9, Trp53bp2, ENSMUSG00000073482, Mia3, Mtarc2, Rab3gap2, Eprs1, ENSMUSG00000097261, Rps6kc1, Flvcr1, ENSMUSG00000097845, Rcor3, Akap12, Lats1, Aig1, Abracl, Bclaf1, ENSMUSG00000069713, E030030I06Rik, Stx7,
Amd1, Wasf1, Cdc40, Sesn1, Qrsl1, Rtn4ip1, Hace1, Cep85l, Gm47641, Ranbp2, Anapc16, Ascc1, Psap, Sgpl1, Pald1, Eif4ebp2, Lrrc20, D830039M14Rik, Ppa1, Ctnna3, ENSMUSG00000112619, Zfp365, Cdk1, Ccdc6, Tfam,
Gstt2, Smarcb1, Gm16240, Mcm3ap, Ybey, Lrrc3, Agpat3, Gm47992, Cdc34, Rnf126, Tmem259, Arhgap45, Sbno2, Cbarp, Midn, Gamt, Pcsk4, Reep6, Slc39a3, Zfr2, ENSMUSG00000090230, Tle2, Gm15917, Uqcc6, Hcfc2,
Ric8b, ENSMUSG00000054027, Ikbip, Apaf1, Slc25a3, Tmpo, Cep83, Cep83os, Cradd, Socs2, Ube2n, Btg1, Phlda1, Zfc3h1, Wif1, Gns, Tbk1, Usp15, ENSMUSG00000099088, Gm4129, Ctdsp2, B4galnt1, Slc26a10, Pip4k2c, Dctn2,
Mbd6, ENSMUSG00000092593, Ddit3, ENSMUSG00000092384, LOC139637967, Timeless, Ankrd52, Nabp2, Myl6, Zc3h10, Rab5b, Dnajc14, Ewsr1, Rhbdd3, Kremen1, Mrps24, Zmiz2, Ccm2, Gm24000, Sertad2, Ehbp1, Tmem17, Prorsd1, ENSMUSG00000085165, Rps27a,
Clhc1, Psme4, Rhbdf1, Nudcd2, Hmmr, Hnrnph1, Clk4, Msantd5l, N4bp3, D930048N14Rik, Ube2b, Gm12204, Hspa4, Aff4, Uqcrq, ENSMUSG00000049427, Lyrm7, Galnt10, Cnot8, Mrpl55, 2610507I01Rik, Gid4, Atpaf2, Natd1, Usp22,
Aldh3a2, Sack1g, Akap10, Specc1, Zswim7, Ttc19, Cenpv, Trpv2, Hs3st3b1, Aurkb, Kcnab3, Cyb5d1, Tmem88, Chrnb1, Fgf11, Plscr3, Mir6924, Zzef1, Cyb5d2, Sgsm2, Myo1c, Gosr1, Trp53i13, Dhrs13, Dhrs13os,
Traf4, Nek8, Rab34, Pigs, Tmem97, Nlk, Suz12, Adap2, Rnf135, Psmd11, Rffl, Slfn9, Aatf, Myo19, Pigw, Rnft1, Dhx40, Utp18, Mbtd1, Spag9, Eme1, Xylt2, Gm11542, Phospho1, Snf8,
Hoxb6, Nfe2l1, Sp6, Socs7, Arhgap23, Pcgf2, Snora21, Rpl23, Lasp1, Plxdc1, Cacnb1, Rpl19, Zpbp2, Eif1, Hap1, Jup, Klhl10, Acly, Hspb9, Atp6v0a1, Wnk4, Rundc1, Gm27029, Ptges3l, Vat1,
Rnd2, Nags, ENSMUSG00000087339, Spata32, Gosr2, C130046K22Rik, Mettl2, Limd2, Ddx42, Snord104, Gm22711, ENSMUSG00000105884, Kpna2, Bptf, Pitpnc1, Prkca, Gna13, Gm11696, Sstr2, Cdc42ep4, Mrpl58, Kctd2, Atp5pd, Sumo2, Galk1,
Unc13d, Trim47, Mrpl38, Rhbdf2, Sec14l1, Septin9, Syngr2, Gm20708, Afmid, Tk1, Birc5, Cant1, Cbx8, Ccdc40, Tbc1d16, Arhgdia, ENSMUSG00000102881, ENSMUSG00000053613, Cenpx, Lrrc45, Wdr45b, Metrnl, Rab10, 5033421B08Rik, Pum2,
Mycn, Adam17, Gm49586, Klf11, Rps7, Cbll1, Dus4l, Cog5, Ccdc71l, Snx13, Bzw2, Ankmy2, Etv1, Nfkbia, Klhdc1, Arf6, ENSMUSG00000052673, Arid4a, 3110056K07Rik, Jkamp, L3hypdh, Hif1a, Ppp2r5e, Syne2, Esr2,
Hspa2, 4930426I24Rik, Plekhg3, Max, Gphn, Gm48226, Pals1, Tmem229b, Exd2, Srsf5, ENSMUSG00000112880, Dcaf4, Numb, Mideas, Fam161b, Coq6, Dlst, Tmed10, Gm47819, Adck1, Gm5655, Galc, Gm47439, Rps6ka5, Ppp4r3a,
D130020L05Rik, Itpk1, Gm20604, Btbd7, Papola, Ccnk, Setd3, Wars1, Wdr25, Gm26912, Tecpr2, Cinp, Lbhd2, Tmem179, Adss1, ENSMUSG00000097476, Ggps1, Arid4b, Psma2, Mrpl32, Cdk13, Gm48778, Zfp184, Gm11280, BC005537,
A530084C06Rik, Ripk1, Serpinb6a, Psmg4, Cdyl, Rpp40, Gm48746, Bloc1s5, Gm47400, Nedd9, Gm26877, Tmem170b, Sirt5, Fam8a1, Nup153, Dek, ENSMUSG00000114681, Ippk, Rnf44, Zfp346, Nsd1, Tmed9, B4galt7, Caml, Txndc15,
Klhl3, Ubqln1, ENSMUSG00000021557, ENSMUSG00000114526, Golm1, Isca1, ENSMUSG00000089875, ENSMUSG00000114354, Gm47513, Fastkd3, Mtrr, Lpcat1, Rfesd, Rasa1, Msh3, Dhfr, Fam151b, Homer1, Tbca, F2rl1, Iqgap2, Tnpo1, Gpbp1, Cdc20b, Fst,
Gm47040, Parp8, Emb, Anxa7, Ppp3cb, 1810062O18Rik, Kat6b, Vdac2, Rps24, Gm32307, Dennd6a, Arf4, ENSMUSG00000090861, Il17rd, Dcp1a, Tkt, Prkcd, Capn7, Sh3bp5, Ankrd28, Tspan14, Gnpnat1, Ap5m1, Exoc5, Tox4,
Rab2b, Mettl3, Mrpl52, Lrp10, ENSMUSG00000115767, Cdh24, Gm17606, Homez, Carmil3, Rabggta, Ripk3, Khnyn, Mphosph8, Btf3-ps18, Zmym5, 2410022M11Rik, Zmym2, Sap18, Mir3077, Micu2, ENSMUSG00000097303, Mtmr6, Sacs, Spryd7, Ints6,
Ctsb, Kctd9, Cdca2, ENSMUSG00000114446, Bin3, Pdlim2, Fndc3a, Zc3h13, Slc25a30, Kbtbd7, Wbp4, Elf1, Diaph3, Gm41231, Tbc1d4, Commd6, Fbxl3, Slain1, ENSMUSG00000093192, Dzip1, Tmtc4, Ghr, Fbxo4, Rimoc1, Gm2093,
Prkaa1, Nadk2, Lmbrd2, Skp2, Retreg1, Otulinl, Dap, Mtdh, Cox6c, Polr2k, Rnf19a, Gm34150, Gm34529, Slc25a32, Dcaf13, Rad21, Taf2, Zhx2, Tmem65, Lratd2, ENSMUSG00000097493, Myc, Efr3a, ENSMUSG00000093387, Mroh6,
Eef1d, Tigd5, Cyc1, Mroh1, Hsf1, Bop1, Dgat1, Fbxl6, Slc52a2, Adck5, Vps28, Arhgap39, Rbfox2, Ncf4, Il2rb, Gm36738, Cyth4, H1f0, Gm49544, Micall1, Pick1, Gm49486, Atf4, Rps19bp1, Rbx1,
Ep300, ENSMUSG00000080527, Xrcc6, Desi1, Snu13, Srebf2, Smdt1, Naga, ENSMUSG00000075511, 5031439G07Rik, Atxn10, Cdpf1, Tbc1d22a, Creld2, Alg12, Shank3, ENSMUSG00000118456, Prickle1, Slc38a1, Hdac7, Tmem106c, Pfkm, Senp1, ENSMUSG00000097150, Lmbr1l,
Tuba1a, Gm49450, Bcdin3d, Cers5, Bin2, Eif4b, Pfdn5, Myg1, Map3k12, ENSMUSG00000052414, Atf7, Atp5mc2, Mir688, Zfp385a, Cdip1, Nudt16l1, Gm16861, Anks3, Dnaaf8, Carhsp1, Hapstr1, Dexi, Snn, Mrtfb, Prkdc,
Mcm4, Tmem191, Ap2m1, Eif4g1, Etv5, Dgkg, Fetub, Lpp, Il1rap, Pcyt1a, Snx4, ENSMUSG00000086324, Gsk3b, Arhgap31, Cip2a, Dzip3, Cd47, Cblb, Riox2, Gm49604, D16Ertd472e, Gabpa, Atp5pf, App, Rwdd2b,
Tiam1, Gm49704, Mis18a, Urb1, Paxbp1, 4931406G06Rik, Il10rb, Ifnar1, Tmem50b, Itsn1, Cryzl1, Mrps6, Slc5a3, Gm49711, Dop1b, Morc3, ENSMUSG00000116927, Prdm15, Zbtb21, Dynlt1c, Ezr, Rsph3b, Gm49719, ENSMUSG00000023809, Pde10a,
Agpat4, Chd1, Rgmb, Tnfrsf12a, Atp6v0c, Tbc1d24, Ccnf, Abca3, Abca17, Jpt2, Ift140, Cramp1, Telo2, Lmf1, Rhot2, Rab40c, Mrpl28, Rgs11, Cmtr1, Rasal3, 2410017I17Rik, H2-T7, Cd2ap, Slc35b2, Mrpl14,
Tmem63b, F630040K05Rik, Srf, Mea1, Klhdc3, Pex6, Gm20517, Bysl, Med20, Tfeb, Gm15556, Rab5a, Sh3gl1, Sema6b, Ticam1, Uhrf1, Kdm4b, Ptprs, Dus3l, Alkbh7, Pja2, Ankrd12, Ndufv2, Zbtb14, Myl12b,
Dpy30, Strn, Cyp1b1, Srsf7, Ttc39d, Sos1, Zfp36l2, Epas1, Crem, Gm6225, Svil, ENSMUSG00000063087, Esco1, Mib1, Npc1, Ttc39c, Gm50063, Zfp397, Galnt1, Sap130, Sft2d3, Gypc, Apc, Gm10548, Brd8,
Kif20a, Kdm3b, Reep2, Hspa9, Cxxc5, ENSMUSG00000100320, Pura, Rnf14, Spry4, ENSMUSG00000118257, Nr3c1, Rbm27, Gm4013, ENSMUSG00000103616, Ap3s1, Atg12, Ndst1, Cd74, Gm26403, Mir378a, Csnk1a1, Fbxo38, Spink10, ENSMUSG00000114210, Lman1,
Rnmt, Mims1, Tcf4, Zbtb7c, Smad2, Adnp2, Rbfa, Tshz1, Socs6, Kmt5b, Tcirg1, Rce1, LOC132660285, Rab1b, Klc2, ENSMUSG00000117710, Sart1, ENSMUSG00000117959, Fosl1, Ap5b1, Znrd2, Gm50387, ENSMUSG00000098543, ENSMUSG00000098974, Cdc42ep2,
Arl2, Atg2a, Mir192, Mir194-2, Cdc42bpg, Rasgrp2, Esrra, Gpr137, Bad, Fermt3, Nxf1, Ttc9c, Uqcc3, Ganab, Fth1, Tle4, Psat1, Klf9, Fxn, Pabir1, Zng1, Smarca2, D930032P07Rik, Plpp6, Spata6l,
Jak2, Cstf2t, Sgms1, Rnls, Stambpl1, Hectd2, A330032B11Rik, Hhex, Gm38345, Zfp518a, Mir8092, Lcor, Arhgap19, Hps1, Gm16244, Slc25a28, BC037704, Erlin1, Mrpl43, Twnk, Oga, Hps6, Ldb1, Nolc1, Arl3,
Sfxn2, Nt5c2, Sfr1, Shoc2, Bbip1, Pdzd8, Nanos1, Suv39h2, Frmd4a, Camk1d, Pfkfb3, Vim, ENSMUSG00000086340, Mllt10, 4921504E06Rik, Tor4a, Traf2, Pmpca, Entr1, Inpp5e, Sec16a, 0610009E02Rik, Rexo4, Col5a1, ENSMUSG00000085766,
Cfap77, Odf2, Set, Tbc1d13, Nup188, Dolk, Miga2, Fnbp1, Ptges2, Gm37169, Fpgs, Tor2a, Ttc16, Ptrh1, Rabepk, Phf19, ENSMUSG00000083533, Rab14, Mrrf, Rbm18, ENSMUSG00000081496, Dennd1a, Nr6a1, Arpc5l, Arl6ip6,
Prpf40a, Nr4a2, Acvr1, Upp2, Marchf7, Cd302, Dpp4, Hat1, Ola1, Gpr155, ENSMUSG00000087176, Atp5mc3, Lnpk, ENSMUSG00000087205, Haglr, Ube2e3, Nckap1, Zc3h15, Med19, Tmx2, Gm28635, Ssrp1, P2rx3, Madd, Arfgap2,
ENSMUSG00000087018, Cry2, Slc35c1, Fjx1, Prrg4, Rcn1, ENSMUSG00000099470, Spred1, Inafm2, Bahd1, Dll4, Ltk, Gm28042, ENSMUSG00000087458, Jmjd7, Zfp106, AV039307, Ttbk2, Pdia3, Catsper2, Bloc1s6, Bloc1s6os, Usp8, Trpm7, Dusp2,
Zc3h8, Lzts3, Dnaaf9, Atrn, ENSMUSG00000085566, Crls1, Gm14104, Acss1, E130215H24Rik, Entpd6, Tbc1d20, 6820408C15Rik, Zcchc3, Pdrg1, Tspyl3, Raly, Map1lc3a, Gss, ENSMUSG00000085010, Uqcc1, Tgif2, 5730471H19Rik, Blcap, Plcg1, Serinc3
